# JARID1A-20064375-MESC-MOUSE

Organism: Mus musculus (genes given as human orthologs)
Source: Harmonizome dataset ChEA Transcription Factor Binding Site Profiles
Set type: transcription factor binding site profile
Association: gene-transcription factor binding site profile associations from low-throughput or high-throughput transcription factor functional studies
Measurement: association by data aggregation

Genes (2125):
SEC14L2, SNX17, RBM7, NUDT5, SRSF2, UBR1, NOL10, RGL2, LMAN1, NDUFA2, PLEKHM3, SNRPD1, CDCA8, PNO1, MTVR2, ST7L, CENPL, RNF25, EBI3, ATP5PD, BLOC1S4, ADAM23, CDK5RAP2, FBXW2, EIF3I,
RPP14, GMPR2, ELAC2, RIOK1, NDC80, ORC2, NIT1, MAN2C1, SLX9, CDCA2, NEK1, AIFM3, ANKZF1, CTNS, YBEY, XRN1, DNASE1L1, SNAP47, DPM2, CNTD1, ZNF598, GTF2F2, UXT, ARFGAP2, NDUFB9,
GLO1, UBE3B, TOP3B, PRORSD1P, AMDHD2, RPP30, OS9, ATG5, SRRD, TRAPPC8, APOA5, CENPW, WARS1, SKAP1, LOXL3, PDPK1, DNAJC30, LSM2, GDF9, CCDC59, TRMT13, RPUSD2, SMG7, CEP295, DVL2,
CHAMP1, FAHD1, PTPN23, PSME3IP1, MAP3K7, SRSF4, EIF6, AURKA, DNAJC24, CEP89, CSDE1, ARFRP1, POLR3K, TONSL, FITM2, NME3, APTX, IGBP1, ZNF3, SEC16A, WDR36, CCT6B, TRMT44, RXRB, PNPT1,
DNAAF10, PSMD3, TET2, TMED2, HSPA4, RPS6KB2, DPY19L4, SPPL2B, ATG16L1, HGS, TRIP6, KCTD10, EIF2B1, NUP155, ORC6, GTF2H2, LRRC47, MRPL20, ATAD3A, TAF1, ASB3, LRRC46, SYF2, SAR1A, HTT,
ZFPL1, CTCF, SNIP1, HDGFL2, PFDN6, GORASP2, NIF3L1, DMAP1, ZFP64, SCAND1, PPP1R1B, NDUFS8, SSR4, MFF, BMS1, EXOSC4, LRRC24, EMC6, RICTOR, PGAM5, MRM3, STT3A, CBARP, SNRNP70, THOC1,
MRPS34, ARMC1, DPP8, C17orf75, RPPH1, SPDL1, POFUT2, CLTB, GPN1, MBIP, PSMB2, MCM8, DHX40, NEDD8, CENPT, ALG1, ELMOD2, ZC3H3, BFAR, NUTF2, PDXDC1, MED23, BDP1, SUMO1, RSPRY1,
PIK3R2, IPO9, C9orf78, AIMP1, ANAPC10, EXOSC1, DDX5, WDR74, DNAJB6, TIMM23, MADCAM1, SERAC1, ITFG2, BOLA2, TMEM127, MRPS21, COPS6, MMAB, RPS19BP1, TMEM168, METTL15, SAMM50, KLHL17, RBM22, NAGPA,
NUP93, NOAZFP, NUDT1, EIF3L, CENPP, RIOK2, RBM8A, TBC1D7, ORC5, EIF3M, NTHL1, FANCD2, SNRPG, PLD3, STK11, GAN, RIMOC1, POLR3C, MPHOSPH10, NACC1, DOLPP1, PCP2, MTMR9, NDUFB8, ARPC4,
RAD54L2, DELE1, PPP4R3B, RPS2, RPS28, NOL7, MED22, AIP, DCP1A, RNASEH1, MRPL53, TFIP11, HM13, MRPL15, IDH3B, HEATR6, C16orf95, DXO, HPS4, SAMD10, ARL1, NAPG, CHMP7, TRIM39, ANKFY1,
DHX33, ATP6V1G2, SLIRP, PHAF1, POLH, CDC23, NUP54, SCRN3, VPS45, VIPAS39, PSMB6, SLC71A2, L3MBTL2, MRPL28, ALG8, TAPBP, VPS33B, NMB, C3orf18, UBQLN1, C19orf53, PPIL4, RPL27, OCIAD1, GIN1,
BABAM1, FBXO45, PIGM, ANGEL2, PSMB4, ARPC3, PSMD8, MFAP3, BLMH, TAF5L, CDK10, SKIC2, GANC, CCT6A, USP33, LENG8, EXOC1, MZT2B, GRN, STX18, SNRPD2, LRTOMT, MFSD1, VMA12, DUS1L,
STK36, WNK4, NDUFA10, WDR18, CCT4, NUP43, PINX1, POLR1F, PIGQ, ESPL1, MRPL48, ZBTB3, IGFLR1, PPIE, ATF6B, EYA3, ESS2, EIF3K, BPIFC, RNF115, VKORC1, TRMT6, POP4, FOXK1, SPOUT1,
NEMF, BLOC1S6, INPP5K, TRAPPC12, NELFE, QARS, KCTD5, ERCC3, TMEM69, TMEM147, TAF1C, MIX23, SMIM12, DDX23, MRPS17, SNAPC4, EIF3C, RRP1B, AHCYL1, C14orf119, MTERF4, TSSC4, MVK, PYGO2, TTYH1,
EIPR1, PDCD11, RNF168, ATG9A, IK, GPAA1, C2orf42, NDUFAF5, RPLP0, TSC2, TSNAXIP1, NDUFAF3, ATP6V0B, UBIAD1, USP48, BCKDHA, EMG1, MAP3K12, TRMT5, GTF2H5, TCHP, AP3S2, TACO1, TMCO6, EIF4E2,
IPO11, TCF4, DPP7, ALDH7A1, CDCA5, KAT5, NDUFS7, TBL3, SNAPC3, CEP95, TAF11, GLMP, TOMM5, QPCTL, ARL6IP6, CPNE9, MYG1, EXOSC9, PHF23, MED28, TIMM29, VPREB1, CWC25, EXOSC7, ATG2B,
PURB, NIPA2, SNRNP200, YY1, TPGS1, ZBTB48, KLHL12, TAF9, C19orf25, VPS4B, C10orf88, CNBD2, ZBTB26, TRAPPC2L, UGGT1, POLR3F, ZDHHC6, POLR1C, TRUB2, KCTD9, USP39, THAP4, THAP1, CANT1, FBXL18,
SYVN1, ACTR6, CLPTM1L, UBA5, AREL1, EDRF1, MYL6, BOD1, ISG20L2, METTL5, MROH7, PEX13, DDX28, RBSN, CDIPT, MDN1, ZC3H18, SEC61A1, MKRN3, PSMC5, U2AF1L4, RFC4, MRE11, SNF8, RBM42,
PFDN1, DNAJB11, GABPB1, INTS4, SF3A3, TNFSF12-TNFSF13, WDR46, NRBF2, SDHD, THAP7, NVL, CHCHD2, ARL8B, MRPS31, MRPL9, PIGC, LOC102288414, PWP2, SRFBP1, AHRR, ENTR1, MRPS5, DHPS, C15orf40, ANTKMT,
IMMT, TPD52L2, MTREX, SLC33A1, AP4E1, IQCB1, METTL2A, ENTREP2, SCAMP4, NECAP2, SRPRA, GSC2, LUC7L, LIN7C, ATOSB, INTS1, NSUN4, NUF2, NIPSNAP1, GPALPP1, RCCD1, MRPL21, LMBR1, UBE2J2, VPS51,
PSMA1, TGDS, GAR1, ACIN1, ADAR, POM121, C12orf43, EMC8, TPRN, HYPK, LAMB2, C8orf58, KLHDC4, ZPBP, TBC1D22A, SLC25A44, FTSJ3, FIS1, PRPF40A, NDRG4, RBCK1, VTA1, UFD1, ANKIB1, COX19,
IQCC, RPTOR, ARAF, UTP15, CACTIN, CCDC86, RPL23, GTPBP6, MED4, DNALI1, EIF2S1, SLC15A4, DHX36, BRD8, USHBP1, ZNF205, COX5B, ZDHHC4, TMEM87A, TFPT, LSM8, MRPL39, SUPT5H, TMEM237, NFS1,
VPS33A, MAGOHB, TOPBP1, PGS1, TRMO, PTCD3, LZIC, TIMM9, PSMC3, SNRPD3, TSG101, AP1M1, MRRF, EAPP, FAAP24, ELP6, SUGP1, EGLN2, PALB2, DDX21, COQ5, FNDC4, SLC39A7, RMND1, ARMC9,
SBDS, YJU2B, MRPL2, CAPZA1, USP30, WDR83, LMAN2, TRMT1, TEFM, DBNL, ZC3HC1, TTC23, EIF3F, WDR11, MANBAL, GARS1, TRIP4, PRPF6, MRPL41, SUMO3, PPWD1, ATP6V1C1, SAP30BP, UQCRFS1, TP53RK,
MYL12A, MAP3K11, VPS25, STUB1, NPLOC4, LAS1L, GET4, PSMB7, TSR2, ROMO1, SENP3, WAPL, PARG, CAAP1, HAGH, DZANK1, MTG1, RNF167, DHX38, RBPMS, SDHC, LRRC49, STPG3, TRAPPC10, OTUD5,
ERLIN2, SLC31A1, SLX1B, SLC38A7, ZZEF1, FASTKD5, MTX1, MRPS9, SLC4A1AP, CUTC, DDX49, LYSMD1, SLC39A13, SSNA1, TRIM11, PRMT9, PES1, CCDC106, PSD, SSU72, ZNRD2, DDX39A, EXOSC3, FKBP1A, KAT8,
RBM48, KANK3, SSR2, LSM5, SUMF2, BCCIP, TBC1D15, MTFP1, DDX55, MRI1, USP16, ZNF546, TTC9C, MCTS1, SNAPC2, EIF3D, FAM161B, TTC27, GLE1, SERHL, RTCB, NFX1, FARS2, THOC5, CWC15,
HDAC10, RBL2, POMT1, PEX12, GET1, ATP6V1H, RPRD1B, SNRPA1, PEX19, SEM1, KLHL20, CIAPIN1, IFT38, ANAPC5, NUFIP1, ATRAID, PMF1, U2SURP, CDC45, SKIC3, CTDP1, PSMA2, LRRC57, WDR70, PPP4R3A,
JARID2, COPE, RBAK, KRR1, SNORA64, C6orf89, WDR45B, PUS3, MUL1, RAB40B, HINT2, IFT52, RER1, BANP, GPKOW, RRM1, COMMD4, BAG6, SUPT6H, GPR107, PASK, EIF2B4, ZNF276, PDAP1, CHMP1B,
RNF40, TMED9, PTPA, CSNK2B, MTMR2, GOLGA3, ORC3, MTIF2, CHMP6, GBA1, HSPA5, MCTS2, CYB5D2, DCTN5, ATP5MF, TAF7, YIPF2, BYSL, DBT, CNOT1, HP1BP3, RTEL1, MAIP1, TMEM216, ZMAT2,
SCRIB, ZBTB5, ZDHHC16, AAAS, DPH3, UROS, BLCAP, ANKRD11, ADAT3, SERINC4, SIRAL1, SETD3, UQCRQ, TOMM6, PCID2, TTLL13, ZNF384, WDR27, PPP4C, LTO1, MMACHC, ZBTB40, TMED4, HELQ, ZNF770,
TARBP2, MRPL46, SEC23B, UBOX5, HMGCL, ZNG1A, CLNS1A, USPL1, PHF20, NOP53, MAF1, TMEM41B, SNAPC5, ALDH6A1, ACAD11, RNF166, TMEM128, PCNX3, DPP3, SMARCAD1, COMMD6, SCAI, GTPBP10, SNU13, FIBP,
LGTN, SPAG7, POLR3B, COX14, TGOLN2, NAT10, RPL9, VPS28, RRS1, U2AF2, TYW3, NEK9, NGRN, DEDD2, RECQL4, TYW5, DCTN4, SMG8, GALE, CTSA, FAM204A, MYBBP1A, FASTK, NUP188, METTL16,
RPS16, COX7A2L, CLASP2, ECD, PPP1R37, TGFBRAP1, B9D1, SEC13, PRKRIP1, GPATCH1, SNORA68, CFAP52, MTMR14, ZKSCAN1, RTF2, NDUFAF7, RPL4, NCAPH2, PIGF, TYW2, SPRED2, THOC3, MED18, BCS1L, AP3S1,
EXOC5, AARSD1, PITPNA, SGSM2, PDE12, POP7, MRPL27, LIG4, TTC1, RAD17, ACBD6, TPP1, DNAJC11, FRG1, C16orf90, CACYBP, APC2, VIRMA, TCF25, SERINC1, CLCN7, TXNL1, SPCS2, DDX47, LAMTOR1,
MAGOH, NUBP1, SCFD1, CCNT1, KIF9, EIF2B5, CINP, NOC4L, PNPLA7, ANO6, DPM1, GATB, CHUK, SENP1, TMEM242, RUVBL1, BRWD1, RRP12, CACNA1A, PSMD4, YME1L1, RFC1, MECR, PEF1, CWC27,
KATNB1, SPHK2, RNF185, IMP4, SIKE1, PSME3, VAMP1, VTI1A, TDH, TBC1D9B, TOR1A, ATG14, PRELID1, FCF1, CIAO3, SF3B3, ADAT2, TNKS, ALG3, MKRN2, GTF3C2, EIF2A, ELP5, PSENEN, MED9,
KIAA1143, MTBP, LRRIQ3, RPUSD4, TMUB1, DCAF8, DAPK3, POLE3, C8G, URGCP, ISCU, TBC1D19, PTPN11, FLAD1, ZCCHC17, PLVAP, ARMC8, MORN4, DDA1, RMDN3, CHD4, KCTD3, EXOSC5, NOL11, OSBPL9,
LOC100505767, SSBP1, DCAF1, PEX14, SMCR8, NUDCD2, SEC24C, ATG101, GID4, RBM28, C8orf33, ATG12, ZNF142, C12orf60, SPRYD4, DNAJC7, EIF5, C19orf47, SUMF1, SMU1, DMXL2, FAM32A, ACO2, HIGD2A, SLC35E2B,
GHITM, TYW1, TARS2, THBS3, BBOF1, DDOST, NKAPD1, CIAO2B, BUD13, ZNHIT3, RNF181, TSN, TBCK, CCNC, PDSS1, PDCD2L, UTP25, ABRAXAS2, GTF3C4, UQCR11, EMC3, CRIPT, URM1, PRPF31, TOP3A,
COPG1, APMAP, NSUN2, SKIC8, DIABLO, MCRIP2, RAB24, ATP13A1, KIFBP, NDUFV1, ZDHHC3, CTU2, PACRGL, DPP9, MED1, PSMD7, XPNPEP3, SAR1B, REXO4, DCAF13, PARP2, GAPDHS, CTDNEP1, DLD, TIMM22,
HARBI1, USP8, TXNL4B, CENPN, DRG2, RPS21, PEPD, MRPS22, PDE4DIP, PAK1IP1, TOX4, ATP6V0D1, FAM216A, METTL14, PPID, KIAA2013, SDF4, REXO1, TSR3, MFAP1, OSBPL7, FDXACB1, HEMK1, NSUN3, MNAT1,
PPP1R8, LLPH, TEDC2, PEX1, TNPO2, PWP1, PSMD6, GMPPB, RPL3, PCNP, XPC, OTUB1, RBM34, POLR1H, ATP6V1D, ENO4, CHCHD1, HACD2, PPIL3, MRPL32, RTRAF, GRWD1, LYAR, PSMF1, EIF3G,
PSPH, BOD1L1, NDUFA9, ZNF560, PFDN2, ZNF513, FBXL9P, NSL1, NAPA, PIN1, TAF2, HOOK2, NUP37, NDUFB10, SFSWAP, SMYD4, GCN1, ZNF426, LRRC14, INO80B, RAD1, RBM17, FASTKD2, ZZZ3, ZER1,
EIF5A, ZFYVE26, PIERCE1, YARS2, COA8, DMAC2, UQCC1, ZBTB17, PGGT1B, AGGF1, HSPA14, VPS35, MTHFSD, NDUFAF8, RABGAP1, MRPS18A, ZNF507, CPSF1, MARS1, NME1, RCC1L, TMEM203, C5orf15, POLR2E, TRIAP1,
MRPS11, MRPL16, UBAC1, ANKS1A, MLX, NUP153, PIGB, NDUFA5, DOLK, RNASEK, TRMT10C, COPS7B, HINT3, VPS53, PRMT7, SS18L1, TRUB1, CAPRIN1, TMEM126B, ALDH3B1, AP5M1, SRP9, C1QBP, UBXN2A, TMA16,
PRKG1, EEFSEC, HIF1AN, ABCB8, TMED10, SARAF, SREK1IP1, MRPS30, TBC1D23, EP400, GLS2, CABLES2, MED6, TOR2A, SIRT7, AP2B1, KCTD2, TSFM, NOL12, RPS6KB1, INTS5, RBM18, LRRC28, NUDT15, THUMPD3,
MYNN, ST13, BIRC2, CASP2, STX8, SLC35A3, FAM8A1, ZCCHC4, ABTB1, XRCC2, MPP4, WDR45, RCHY1, GRPEL2, TADA3, SPPL2A, MRPS18B, HSD17B1, SEPSECS, DUS2, BRF2, COPS7A, PSMG3, TIMM21, WDR24,
SNRNP27, DCPH1, GSKIP, GLYR1, HYCC2, COG2, AFAP1L1, LTN1, GRIN2D, ERAL1, COX6B1, RTL9, IFT56, RAVER1, PSMD5, SNX20, URB2, MED24, IFT88, EFTUD2, EIF4A3, BECN1, TIMM44, LARS2, SIRT3,
RRP9, INTS2, AP5Z1, EXOG, METAP2, TIMCC, BRCA2, TMCO1, MTPAP, TXNL4A, ING5, EAF2, SENP2, SCNM1, MCM3AP, EIF2B2, RABL6, CDADC1, AURKAIP1, CHPF2, COG7, POMP, SNRNP40, MTF2, ZBTB14,
DCUN1D5, B3GNT1, DDX24, RFWD3, CZIB, SLC61A1, MITD1, PDSS2, LAMP1, PHAX, CRBN, SDHB, HNRNPUL2, PIGZ, POLR2J, CNOT11, SLC7A6OS, ZBTB9, GTF2H1, GMEB2, ARHGEF7, INPP5B, YIPF4, MRPS10, KDM8,
CFAP119, ARV1, EXOC8, TECPR2, PMPCA, HARS1, SMCO3, TRAPPC3, PPT1, NSUN6, CWF19L2, EMC4, ABCF3, COX15, ABT1, NMT1, WDR13, KIF3B, HERC4, SRP14, TRPM5, PPP2R2D, ARL6IP4, GOLGA7, PPP1R10,
SRP19, MRTO4, NCAPD3, PEX16, LSG1, AAR2, NDUFB3, DERL2, POLDIP2, DDX10, ZMPSTE24, MRPL35, EARS2, MTO1, ZBTB45, DPH5, PDCD7, RECQL5, CHIC1, NOP2, COPZ1, AHSA1, PSMD9, RBM15, DNAJC19,
JUND, SRRT, PPM1G, RPS7, ZNF526, CALR, ZSCAN26, FBXW8, SUPT7L, TIMM50, COQ9, NUP85, MED20, ATP5F1D, NDUFS1, AASDH, HARS2, NAA35, GFM1, DNAJC2, NOP16, PPIG, UBN2, PPP1R7, DDX1,
BNIP1, NUP133, TAF8, COX10, ARSK, MTA3, POLN, GPN3, ZMYM6, MMAA, HTRA2, BRIX1, XPO4, DDX46, BRPF1, B4GALT7, UBL5, WDR48, COQ6, SMNDC1, DHDDS, NR1H2, GINS4, POLR2B, CMC2,
MIS18A, GYS1, SHPK, UBN1, TPP2, NKIRAS2, PHF5A, GALNS, LSM3, FBXL15, SLC25A53, PRRT2, CEP63, GNL2, RNF220, WDR4, SLC35A4, DNAAF19, MCRS1, VPS26B, EXOSC2, FBXL12, CDK7, LMF2, CFAP68,
MRPS23, SCFD2, ZFAND2A, FAM114A2, TMEM208, TRNT1, PICK1, C1D, ARFGAP1, NXT1, LSM7, RPS18, COPS5, RNF151, TUT1, DCTN3, GPAM, FKTN, DNTTIP2, DHX29, DDX25, ZFYVE27, PARK7, PHB2, RANBP6,
RSL1D1, PSMD13, FBXO15, ACAD9, PURA, NHLRC4, COX7A2, NFKBIL1, ABCE1, PEX6, CDC16, C1orf35, C18orf32, DNAJC14, CAMTA2, RANBP10, METTL17, MFSD11, RAB2B, MTOR, KIF22, GALK2, NUP214, DHX30, LZTR1,
MPV17, GATC, YIPF6, SHC1, NIFK, TRIR, YIPF3, DNAJA3, CCDC174, NUP42, CABIN1, RCE1, SLC39A6, BRMS1, ZNF367, VPS41, ANKRD42, TTC38, MTCH2, RRP7A, NSUN5, DPH7, APBB3, WDFY3, PCNA,
HAUS2, ATRIP, RAP2A, MAPKAPK5, CMTR1, MGST3, CUL4A, FAHD2A, CIRBP, EXOC3, POLR2G, RPL14, EXOC7, TMEM230, ZCRB1, ZCCHC10, PIGK, MRPL47, CWF19L1, LAMTOR5, DNTTIP1, POLR2I, C6orf120, NEURL2, RBM3,
DDB1, AFG3L1P, PHF7, SLC25A16, ACTN1, SLC5A6, DDX19B, CHRNG, EMC7, WDR53, SNHG10, DHX8, ING4, SUPV3L1, SRSF11, SLC25A32, ATP5IF1, MCEE, PTPN21, NKAP, POLR2F, LIN52, PIP5K1B, TAFAZZIN, RARS2,
MANF, ISY1, SF3B6, ZBTB6, TWF1, CCT8, POLR2K, VPS11, FARSA, FPGT, EEF1B2, ALKBH1, VAC14, ANKRD13C, MRPL10, MAPK8IP3, RAD51B, TPR, MRM2, SLC25A19, DTYMK, PIGO, SHARPIN, ODR4, TRMT61A,
CCDC142, PIGT, MRPL45, CCDC57, RWDD2B, NDUFA7, NMNAT1, ATAD5, METRN, SNRPB2, NOSIP, CPSF3, LIAS, METTL6, GTSE1, COPS2, DDX31, POLR1B, KLC4, GLRX5, NDUFS6, SETD6, CYB561, AUP1, STK11IP,
PGAP3, FBXW5, MOGS, FAF1, XPO5, SLC35E1, MRPL13, KPTN, MRPL3, FRA10AC1, SEC61G, GET3, CDK11B, ALKBH3, SPTLC1, ECE2, TMEM222, RBX1, TOMM22, CBR4, DNAJC8, JMJD4, ABHD13, BAG5, RAD54L,
POLR3A, CEBPZ, GPS2, CFAP298, RNF113A, FEN1, NOM1, PRPF8, MED31, TRIT1, SH2D3C, CIRSR, PSMC4, NXF1, ZKSCAN5, ATPAF2, NDUFAF2, SLC25A26, MRPL43, CBLL1, MBTPS1, RMND5B, ASB15, RAB5IF, PRRG2,
AGBL5, CRNKL1, GRPEL1, ZNHIT1, GPATCH3, ATP5ME, ATP5MK, COPB2, TAF12, FSAF1, BAP1, HMMR, DAD1, EIF3H, SART1, COPS8, FAM149B1, VPS35L, GUCD1, POLR1A, CIAO1, MRPS27, POLR2C, RBBP5, JMJD8,
RENBP, NDUFS3, IDH3G, OXNAD1, CLPTM1, TM9SF4, ASB6, TNFAIP1, WASHC5, MLYCD, ERGIC2, FBXW9, SERP1, COX4I1, TOMM7, CFDP1, PSMD2, KBTBD4, METTL9, MED17, TMEM139, TAS1R1, GOSR1, HPS5, FDX2,
PIGG, ADAT1, CDKAL1, PELP1, DDX41, KIF20A, MRPL30, PARPBP, SBNO2, TRIM50, TBCB, TRAPPC5, PABIR1, CCDC17, TMEM101, DARS2, GK5, DDX27, WBP11, PFDN5, MRPL52, CRYZ, ACSF3, RNF123, POC5,
JRK, MPZL3, DDX52, NSMCE2, NSMCE3, GNAL, SART3, COX6C, AARS2, LYRM4, MFN2, MMGT1, PTGES3L, MAU2, RPL18, MRPL1, NOB1, AP1G1, ANKRD49, GTF3C3, NRAS, ARID3C, RPS6, EAF1, ATF2,
VMA22, KTI12, MRPL18, MIS12, VPS52, ZSWIM1, PSMB1, CNPY4, SMPD4, IFT20, GOLGA1, GUK1, GPANK1, UHMK1, TEPSIN, COX16, C3orf38, PACSIN3, PUS10, VPS72, C18ORF21, MTMR10, SRP68, MTG2, MAN1B1,
CSTF1, ZPR1, DDX56, CHD9, DALRD3, ZNF830, TTC13, SFT2D1, ANKLE2, FOXRED1, CHCHD5, RUNDC1, ATF6, PSMC2, USP38, PSMD12, YIF1A, CEP83, COX17, NDUFA1, SLC35B1, MAP4K1, UPF1, ATG4B, TRMU,
ACTL6A, TSLIG2, DLAT, PMM2, NDUFAF1, TAF3, PIK3C3, XAB2, NEK4, TMEM126A, ACP2, NUP107, DFFB, ELP1, KIF2C, TRMT2A, FASTKD4, BUD23, NDUFS4, TAF6, NELFB, LRWD1, ZNF35, COG4, FARSB,
ATP5F1C, VPS50, ZSWIM3, WHR1, DPH2, CTC1, USP19, CCDC28B, GPD1, GPBP1L1, SPRTN, PEX3, TBP, PPIP5K2, MRPL37, IMPDH2, STX16, TXN2, PSKH1, ALG11, UBE2Z, ZC3H13, CDNF, UTP14A, ZNF646,
PARP3, UBFD1, TUFM, CSTF2T, TMEM39A, SURF6, TXNDC12, SENP5, LDAH, ATG7, RRP15, DHODH, MED27, TMEM179B, EEIG1, TMEM186, PLOD3, IPO8, OSBPL8, ATP7B, CDC50A, XRCC5, NCBP2, COMMD2, OSER1,
PPHLN1, PIGU, BLOC1S1, DDX51, KDM4D, TNPO3, RAD23A, NOL9, SMN1, STOML2, VPS13B, PSMB3, RPS5, PCSK4, MYSM1, MAZ, B3GALT6, NIP7, COX8A, MPZ, PLAA, EMSY, ATG13, MRPL58, THUMPD1,
MORN1, METAP1D, ENDOV, COA3, MTA2, ORMDL2, TATDN1, MASTL, RANBP1, COASY, EFCAB7, DDX18, MRPL12, GNPAT, FKBPL, ZNF266, KIF15, COQ4, INTS14, SNRPC, PUF60, MCOLN1, EIF2S3, RPL18A, SEC23IP,
IFT172, SLC10A3, GUF1, LRPPRC, XRCC1, COX18, GNPTG, VMAC, CDC37, NDUFS2, GLOD4, HMGXB3, RUVBL2, GTF3C5, NDEL1, AIRIM, CDK5RAP1, BTBD9, MRPS2, MRPL55, FAM162A, STX12, ITGB3BP, ZNF668, CAMLG,
TUBD1, BCAS3, BUD31, CSPP1, BBS2, MED26, NDOR1, SF3B5, CTSD, OVCA2, ETFBKMT, AIF1L, RAD9A, GPATCH4, GTPBP3, ERLEC1, ATP6V0A1, ANKRD54, CLCN3, FAM174C, TNFSF13, HEATR1, GTPBP4, NDUFB5, PYROXD1,
MRPS15, PSMA6, NOL6, AUH, DIMT1, PHF10, SS18L2, RRP1, SRD5A1, LYRM2, BBS1, CCDC124, ARFGEF2, EPRS1, FAAP100, CKS2, CPB2, MKNK1, NOC3L, TRAP1, ZNF263, CENPK, TSR1, TMEM167B, MRPS35,
SECISBP2, MPZL2, OTUD6B, TBCCD1, NOA1, PPAN, PUM3, FUBP3, CAPN10, ZBTB49, CLASP1, CD81, IP6K1, ELP3, PSMG1, MYDGF, ESF1, RBM6, IGHMBP2, ITGB1BP1, LRRC40, MRPL49, CMSS1, ALOX12, SDF2,
MRPL44, YJU2, VPS18, PRODH, ELP2, CDC123, NAA15, SURF2, TMEM183A, MTF1, STK16, ADHFE1, GTF2H3, SLC25A11, SEC22B, TOMM70, EPN1, MRPS18C, MST1, RBM19, KIN, MYL6B, CCDC43, TAX1BP3, RABEP2,
PRRC2B, COG8, RPL19, PAGR1, COQ2, DDX19A, PNLDC1, DHX16, TSLIG3B, EME1, SURF1, UBE2G2, NDUFB6, TMEM234, NUP160, EDC4, CLCC1, UNC45A, C22orf23, NSRP1, ZDHHC7, GOSR2, SASS6, NBN, BACC1,
TOR1AIP1, OGFOD2, BAG1, KRIT1, RFT1, INTS3, NOL8, PODXL2, MYL12B, ANKRA2, DNAAF5, ERCC8, KLHL18, SDAD1, RAD52, SPNS1, C9orf72, PITPNM2, ARPC5L, LONP1, TTC4, TKFC, DTX1, ZGPAT, FAU,
PGAP6, PPP1R11, SEC11A, DOHH, SARNP, UFM1, SLC9A8, PUS1, AGRP, NME6, CCNK, NSFL1C, MDH1B, MRPL22, ANAPC2, CPPED1, ZSCAN12, PRKACB, COMMD5, EEF2, RPAP1, ZNF623, UBXN1, STARD3, UBAC2,
MRPL4, RPS6KA2, MRNIP, UBE4A, SLU7, COMMD9, NPC2, CACNA1D, HUS1, C9orf43, CHMP5, DGUOK, MBD3, PDCD2, CUEDC2, PTCD2, TCTN2, TIMM8B, EIF2B3, KARS1, DPH1, TWNK, OPA1, HEXA, ATP6V0C

Study: PMID:20064375
